abnormal myeloid leukocyte morphology
Mus musculus, Mouse Genome Informatics, Mammalian Phenotype annotations of single-gene genotypes

any structural anomaly of a cell of the monocyte, granulocyte, or mast cell lineage

Identifier: MP:0008250
Synonyms: abnormal myeloid leucocyte morphology
Parent terms: is a abnormal leukocyte morphology; is a abnormal myeloid cell morphology
Child terms with annotated genes: abnormal granulocyte morphology (817); abnormal phagocyte morphology (1020)
Further genes annotated only to more specific terms: 1253

Genes whose perturbation gives this phenotype (13):
- Ar (androgen receptor): Ar<Tfm>/Y PMID:9647203
- Ccne1 (cyclin E1): Ccne1<tm1Clur>/Ccne1<tm1Clur> PMID:18559482
- Cebpa (CCAAT/enhancer binding protein alpha): Cebpa<tm8.1Nerl>/Cebpa<tm8.1Nerl> PMID:18394553
- Csf1 (colony stimulating factor 1 (macrophage)): Csf1<tm1.2Sabw>/Csf1<tm1.2Sabw> PMID:21958845
- Dck (deoxycytidine kinase): Dck<memi>/Dck<memi> PMID:22407915
- Il10 (interleukin 10): Il10<tm1.1Roer>/Il10<tm1.1Roer> PMID:19620304
- Il7 (interleukin 7): Il7<m1Jyen>/Il7<m1Jyen> PMID:17151827
- Ly6a (lymphocyte antigen 6 family member A): Ly6a<tm1Pmf>/Ly6a<tm1Pmf> PMID:12393491
- Msi2 (musashi RNA-binding protein 2): Msi2<Gt(E035H03)Wrst>/Msi2<Gt(E035H03)Wrst> PMID:21613258
- Mxd1 (MAX dimerization protein 1): Mxd1<tm1Rne>/Mxd1<tm1Rne> PMID:9451002
- Ptpn6 (protein tyrosine phosphatase, non-receptor type 6): Ptpn6<m1Btlr>/Ptpn6<m1Btlr> PMID:18806225
- Rassf2 (Ras association (RalGDS/AF-6) domain family member 2): Rassf2<tm1Dlim>/Rassf2<tm1Dlim> PMID:22227519
- Zfand2b (zinc finger, AN1 type domain 2B): Zfand2b<tm1Otin>/Zfand2b<tm1Otin> PMID:26692333
